ZNF564 (zinc finger protein 564)
Homo sapiens, ChEA3 tissue library, muscle

Content: genes co-expressed with the factor in samples of this tissue

Co-expressed genes (300):
ZC3H6, BCLAF3, FBXO25, MCPH1, CCDC91, ZNF44, SETMAR, STX17, ZNF280D, ZNF573, ARK2N, DMAC2L, SNX13, MMAA, POLR1HASP, ZNF808, DPH6, USP15, ANKRD20A5P, ZNF546, KANSL1L, ZNF776, SMIM8, RP5-1021I20.4, TUNAR,
PEX1, TIMM23B, RAB21, ARIH1, RP11-568K15.1, CC2D2B, SYNJ2BP, WDR89, B3GALT1, RP11-1023L17.1, DET1, MTPAP, WDR7, AC002429.5, LRRC37B, EPC1, CAPS2, ASPA, ZNF383, SUGT1, BP-2189O9.2, DGKG, RP11-9J18.1, ANKAR, HYCC2,
FGGY, MAPKAPK5, YAF2, PGGT1B, ZNF717, ZRANB1, ABRAXAS1, PIAS2, KIF27, RP11-504P24.3, RP11-507M3.1, ZNF658, ZNF33A, TOGARAM1, TAB3, LRRC77P, ZNF780B, ZNF529, CARINH, PCCA, DENND1B, ZNF543, USP31, CHRM5, DUSP19,
BX004987.1, RP11-453N18.1, PCMTD1, TPRXL, GPATCH2L, DBT, MRRF, ZNF844, PUS10, SLC24A4, ZNF19, PARGP1, TPTEP1, AC024560.3, ZFAND4, N4BP2L2, LINS1, PPP3CC, HSPBAP1, ZNF441, ZBTB44, ZNF891, AC000367.1, MTO1, GANC,
GPR155, ZNF252P, TDRD3, TTBK2, ZBTB25, CLASP2, SHPRH, BMS1P1, ZFAT, CFAP70, AKR1B15, MTERF1, SAR1B, ETFBKMT, SNX18P3, ZNF17, ZNF181, KLHL8, CCDC66, FBXL4, MNAT1, ELF2, TTC21B, ATP6AP1L, DLEU1,
MIA2, UBE3A, PTPN4, SLCO5A1, FMO5, INO80D, SPPL2A, GAN, CCDC180, RCL1, CDKAL1, ICE2, MPV17L, NUDT3, ZNF790, LRIG2, THAP9, CCDC7, BCAS3, ZNF782, ZNF552, MRPS30, BAZ2B, MBD5, ACOX1,
ANO5, KRIT1, CATSPER2, PLEKHM3, TIGD1, TMEM161B, THAP6, PARG, ZNF605, ZNF527, PYGO1, CCT6A3P, ZNF250, ABCC9, GADL1, DIAPH2, ZNF639, GPLD1, CTD-2554C21.2, CUL5, RP11-381O7.3, SLC25A16, GCFC2, FNTA, AMN1,
BKGD, ATOSA, TCEANC, FOXN3, BRD10, PPM1A, RC3H1, ACSF3, CTD-2026D20.3, ZNF549, ZNF780A, PEX13, LONP2, USP25, RALGAPA1, INSL6, TTC34, SYNM, GTF2IRD2B, ZNF839, MTHFD2L, MTMR10, ZNF548, RBKS, CFLAR,
PCBD2, ASCC1, APLF, HLA-DPB2, IL15, HEATR4, FAM185A, DPY19L1P1, MLH3, GUSBP1, UBN2, ZNF773, RP11-646I6.3, RP11-484L7.2, TTC7B, ABCB4, VCPIP1, PSMG4, GIN1, FBXW7, MBNL1, UBXN2A, RP11-815J4.6, HAPSTR1, ANKRD26,
RP11-213G2.3, RPS6KA5, ANKRD20A19P, B3GALNT2, MLYCD, SCIMP, ELK4, LILRB4, KCNJ13, TCP11L2, ERVW-1, RP11-226E21.4, RP11-386I23.1, HLA-L, TMC2, RPS6KL1, TPD52L1, ZNF540, MLANA, MDM4, UBR2, ZNF778, NQO2, VWA8, IKZF2,
FAM47E, ZNF283, ZNF91, RASGRP3, ROCK2, TMEM106B, CARF, RP11-252A24.2, AP3B2, ADAM32, AOPEP, ZNF440, YIPF4, CECR7, SLC71A3P, MIGA1, ARL17B, PRKG1, ZNF814, CCDC144BP, KLHL24, KIAA0825, ZBTB37, LYRM7, ANGEL2,
ZNF774, ZNF433, NUDT6, ZNF680, ADAM20P1, OXNAD1, GABPB2, AKAP19, RHEX, FBXL20, PDE4DIP, RORA, SRARP, HYKK, ZNF233, UVRAG, DNAI4, FRG1HP, ZNF248, GOLGA4, SMAD2, ZNF264, C14orf39, REV1, PXMP4
